Organism: Rattus norvegicus
Source: Gene Ontology annotations
Aspect: molecular function
Evidence codes: IEA electronic annotation; ISO sequence orthology

Genes annotated directly (1):
- Pycard (PYD and CARD domain containing): enables, IEA; ISO

GO term: myosin I binding
Binding to a class I myosin; myosin I heavy chains are single-headed, possess tails of various lengths, and do not self-associate into bipolar filaments.
Identifier: GO:0017024
Parent terms: is a myosin binding
